NFIX (nuclear factor I X)
Homo sapiens, ChEA3 tissue library, heart

Content: genes co-expressed with the factor in samples of this tissue

Co-expressed genes (300):
NPR2 TIMP2 BHLHE41 CTIF EHD2 MAN2B2 PLBD2 BTN3A3 MBP MLXIP TPM2 GLT8D2 PRR16 PIGZ FBLN5 TGOLN2 LTBR COPZ2 HEG1 DEPTOR PRRX1 LTBP2 RUSC2 MDGA1 SPOCK1
FILIP1L BTBD19 TCTA MMP2 MAP1A BGN DCTN1 RAB11FIP5 CCDC80 SMPD1 ACVR1 CTSA PLPPR2 LRP10 COL4A4 CYB561D1 PML IQSEC2 ZHX3 LIMA1 ABHD15 RUNX1 AKR1C3 REXO2 MXD4
PCDHGA12 CBLN3 ABI3BP TRAM1 FKBP9 CALD1 ZFYVE28 CERCAM LOXL1 RECK SYNC MFAP5 SNX33 GLS PKD2 PARP3 LAMP2 PDLIM2 DHX58 SCARB2 SSC5D PID1 ITGBL1 TBC1D20 SIDT2
CNST CALHM5 RBM43 EPDR1 COL4A3 BACE2 PRKCA TSHZ3 HFE RP11-686D22.3 NNMT ALDH1L2 FAP TEX261 CMBL SEMA3C STAT2 PCYOX1 ABCC1 NMI RAB29 WSB2 GALNT10 DDR2 SLC44A2
SRPRA MVP RETSAT GSDME CREB3L1 NDST1 ERGIC1 HGSNAT EDIL3 TIMM8AP1 RWDD2B STAT1 GBP1 SP100 SFXN3 ANTXR1 SFRP4 MAPK3 FNDC1 CYTH3 ARSA COMMD3-BMI1 CDK15 SETD7 TTC7A
NAGPA GBP3 STS NIPAL2 TMEM43 RP4-800G7.2 ITGB1 LAMP1 GBA1 DOK5 CROT MMP17 FEZ1 C1S PXDC1 TIMP3 PCDHGB5 RP11-33O4.2 ANXA5 SPARC CCDC170 EOGT DSTNP1 SLC25A43 STIMATE
B4GALT1 HEBP1 RP11-420L9.2 NACC2 PODNL1 SHFL MRC2 ECM1 NFASC CNOT6LP1 PODN LIPA ECM2 COL1A2 MEGF6 ZDHHC5 KIRREL3 NAGLU NT5C2 DNASE2 NLRP1 EPB41L2 MFSD1 GLIS3 IL10RB
SPTLC1 TRPA1 ACCS VAMP3 HSBP1L1 FXYD5 EVC RP11-443P15.2 FAM3C2P TOR1B ZBTB7A EGFR DUSP14 SLC66A1LP QSOX1 NDEL1 CLSTN1 NCSTN TRAM2 FBLN2 DMGDH EPAS1 FAS ZFYVE1 RP11-295K3.1
IDUA TBC1D2B TMEM130 RP11-438J1.1 CYBRD1 SLC35C1 TMEM268 FAM120A PARVA GARS1 TMBIM1 MLC1 LACC1 RP11-927P21.5 MYO1C PIK3IP1 BCL2L2-PABPN1 COMT GTF2H1 CALHM2 ITGB5 CAVIN1 TICAM1 LOX LINC00933
LGALS1 LRRC15 WNK4 SERINC3 CEMIP DNAI3 RP11-686D22.7 GAS6 BCAR3 PLK3 ATP5PBP5 GOLGA2 RP11-438L7.3 POLH AC093162.5 C6orf89 CFH MOV10L1 DPP4 CARD9 CNTNAP1 GALNS CMAHP TSPO ERLEC1
TBC1D9B BTD C1orf198 S100A3 ADCY7 SH2D4A PIP5K1C TSLIG3A KRT7 KRT87P TAGLN MTX1LP RP1-199J3.5 GAA AVEN P2RX6 SERPINE2 CLIC3 DNAAF8 MAN1B1 TREX2 HRH1 THBS1 COL8A1 SPESP1
CD44 ORMDL3 NQO1 DDAH1 NCDN MYH15 GOLGA5 ABHD14B MUC1 MEDAG MAMLD1 C22orf46P ZSCAN4 SLC12A4 CARM1LP VAX2 SSTR1 PDGFRB MMP14 PIGK MXRA8 IRAK4 ATP10D TBC1D2 C11orf24
